Organism: Homo sapiens
Source: miEAA, miRPathDB WikiPathways mature

microRNAs (8):
- hsa-miR-324-3p
- hsa-miR-6499-3p
- hsa-miR-1298-3p
- hsa-miR-5585-5p
- hsa-miR-485-3p
- hsa-miR-21-3p
- hsa-miR-193b-3p
- hsa-miR-29b-1-5p

microRNA set: Methionine De Novo and Salvage Pathway
